microRNA set: TMPO-AS1
Species: Homo sapiens
Database: miEAA, NPInter precursor

microRNAs (1):
- hsa-mir-137
